Organism: Rattus norvegicus
Source: Rat Genome Database disease ontology annotations
Evidence codes: ISO sequence orthology; ISS sequence or structural similarity

Genes annotated directly (1):
- Nexmif (neurite extension and migration factor): ISO from OMIM; ISO from ClinVar PMID:23615299; ISS from MouseDO

Disease: non-syndromic X-linked intellectual disability 98
A non-syndromic X-linked intellectual disability characterized by delayed psychomotor development, poor speech, behavioral abnormalities, poor overall growth, dysmorphic facial features, and often early-onset seizures, with males generally more severely affected than females that has material basis in heterozygous or hemizygous mutation in NEXMIF on chromosome Xq13.3.
Identifier: DOID:0112044
Synonyms: MRX98; NEXMIF-RELATED CONDITION; XLID98; X-linked intellectual developmental disorder 98; X-LINKED INTELLECTUAL DISABILITY, CANTAGREL TYPE; X-linked mental retardation 98
Parent terms: is a non-syndromic X-linked intellectual disability; is a X-linked dominant disease
